Organism: Rattus norvegicus
Source: Rat Genome Database, Mammalian Phenotype annotations

Genes whose perturbation gives this phenotype (1):
- Cd36 (CD36 molecule): PMID:14640889

Phenotype: increased glycogen synthesis
any anomaly in the reactions and pathways involved in glycogen biosynthesis that results in increased glycogen formation
Identifier: MP:0031001
Synonyms: enhanced glycogen biosynthesis; enhanced glycogen formation; enhanced glycogen synthesis; increased glycogen anabolism; increased glycogen biosynthesis; increased glycogen biosynthetic process
Parent terms: is a abnormal glycogen synthesis
